Organism: Arabidopsis thaliana
Source: Gene Ontology annotations
Aspect: molecular function
Evidence codes: IEA electronic annotation

Genes annotated directly (3):
- GOX1 (Aldolase-type TIM barrel family protein): enables, IEA
- GOX2 (Aldolase-type TIM barrel family protein): enables, IEA
- GOX3 (Aldolase-type TIM barrel family protein): enables, IEA

GO term: alcohol oxidase activity
Catalysis of the reaction: a primary alcohol + O2 = an aldehyde + H2O2.
Identifier: GO:0047639
Parent terms: is a oxidoreductase activity, acting on the CH-OH group of donors, oxygen as acceptor
